# ketone biosynthetic process

Organism: Escherichia coli K-12
Source: Gene Ontology annotations
Aspect: biological process
Evidence codes: IEA electronic annotation

The chemical reactions and pathways resulting in the formation of ketones, a class of organic compounds that contain the carbonyl group, CO, and in which the carbonyl group is bonded only to carbon atoms. The general formula for a ketone is RCOR, where R and R are alkyl or aryl groups.

Genes annotated directly (1):
- ubiE (bifunctional 2-octaprenyl-6-methoxy-1,4-benzoquinol methylase and demethylmenaquinone methyltransferase): involved in, IEA

Further genes annotated to more specific terms (26):
- menA (1,4-dihydroxy-2-naphthoate octaprenyltransferase)
- menH (2-succinyl-6-hydroxy-2,4-cyclohexadiene-1-carboxylate synthase)
- ubiI (2-octaprenylphenol 6-hydroxylase)
- ubiU (ubiquinone biosynthesis protein UbiU)
- ubiA (4-hydroxybenzoate octaprenyltransferase)
- ubiD (3-octaprenyl-4-hydroxybenzoate decarboxylase)
- ubiJ (ubiquinone biosynthesis accessory factor UbiJ)
- ubiV (ubiquinone biosynthesis protein UbiV)
- menI (1,4-dihydroxy-2-naphthoyl-CoA hydrolase)
- ubiT (anaerobic ubiquinone biosynthesis accessory factor UbiT)
- ubiH (2-octaprenyl-6-methoxyphenol 4-hydroxylase)
- ubiC (chorismate lyase)
- menF (isochorismate synthase MenF)
- mgsA (methylglyoxal synthase)
- ubiF (3-demethoxyubiquinol 3-hydroxylase)
- dxs (1-deoxy-D-xylulose-5-phosphate synthase)
- ubiK (ubiquinone biosynthesis accessory factor UbiK)
- ubiG (bifunctional 3-demethylubiquinone-8 3-O-methyltransferase and 2-octaprenyl-6-hydroxyphenol methylase)
- menC (o-succinylbenzoate synthase)
- menB (1,4-dihydroxy-2-naphthoyl-CoA synthase)
- menE (o-succinylbenzoate--CoA ligase)
- menD (2-succinyl-5-enolpyruvyl-6-hydroxy-3-cyclohexene-1-carboxylate synthase)
- ispB (all-trans-octaprenyl-diphosphate synthase)
- ubiB (ubiquinone biosynthesis protein UbiB)
- ispF (2-C-methyl-D-erythritol 2,4-cyclodiphosphate synthase)
- ubiX (flavin prenyltransferase)

Identifier: GO:0042181
Synonyms: ketone anabolism; ketone biosynthesis; ketone formation; ketone synthesis
Parent terms: is a ketone metabolic process; is a small molecule biosynthetic process
Child terms with annotated genes: menaquinone biosynthetic process (9); methylglyoxal biosynthetic process (1); vitamin K biosynthetic process (1); quinone biosynthetic process (18)
